negative regulation of cellular pH reduction (GO:0032848)
Mus musculus, miEAA, GO Annotations indirect mature

microRNAs (23):
mmu-miR-1187, mmu-miR-15a-5p, mmu-miR-16-5p, mmu-miR-181a-5p, mmu-miR-1904, mmu-miR-195a-5p, mmu-miR-204-5p, mmu-miR-210-3p, mmu-miR-3098-3p, mmu-miR-3105-3p, mmu-miR-340-5p, mmu-miR-34a-5p, mmu-miR-429-3p, mmu-miR-449a-5p, mmu-miR-466a-5p, mmu-miR-466d-5p, mmu-miR-466e-5p, mmu-miR-466i-5p, mmu-miR-466k, mmu-miR-466l-5p, mmu-miR-466p-5p, mmu-miR-497a-5p, mmu-miR-503-5p
